# ZXDB (zinc finger X-linked duplicated B)

Organism: Homo sapiens
Source: ChEA3 tissue library, fibroblast
Content: genes co-expressed with the factor in samples of this tissue

Co-expressed genes (300):
SEPTIN2P1, RP11-666A8.11, RP11-715F3.1, CDK8, HIPK4, RP11-702C7.2, RPL37P4, RP11-263C16.2, ZNF337, MTCO1P3, MTND2P8, RHOQP3, FIZ1, RPL35AP35, PTMAP1, RPS26P43, RP13-279N23.2, ZZZ3, BYSL, CTC-498M16.3, H3P36, RP11-497K15.1, NUB1, RP11-4M23.4, SNRNP48,
MTCYBP16, HMGB1P41, AC005336.5, ZCCHC3, RP11-490D19.8, MTCYBP7, RP1-206D15.5, OSER1, TATDN1, PSMC1P5, RP5-1099C19.2, LSM6P2, POLRMTP1, MINDY2, RP5-1189B24.1, DTD2, PDCD6, MTCO2P2, OTUD4P1, SLFN12, RP11-410L14.1, ATP11C, EEF1A1P20, RHOQP2, CTD-3066C23.1,
CDKN2D, COG2, GADD45A, RP11-809N8.5, PCDH8P1, MTND5P12, MTCO3P27, MTCO1P18, ITGAE, GOLGA6L1, RANBP9, RP11-420A21.1, MTCO1P14, RPL29P7, EIF4EBP2, NLK, RP11-255B23.1, MPRIPP1, EPOR, ASIC1, RP11-563H6.1, ARL8B, HMGB1P27, ZNF175, RP11-556O9.4,
RP11-81B10.2, DASS-312M4.10, DAMA-236L13.19, OCIAD1, VDAC3P1, RGL2, RPL23P11, ID4, MYBBP1A, CNOT2, PLA2G15, GDPD4, RP11-267J23.4, RP11-702F3.2, RPL5P11, RP3-403A15.1, POLRMT, LY6G6D, PTMAP2, CCDC6, MOB2, FBXO28, RPL5P32, G3BP2, TPRA1,
NAPG, MED13, CH507-9B2.5, RP11-200A13.2, RHOT1P2, RP11-578F21.1, NUFIP2, RPL12P17, RPEP2, RPL18AP15, MTRNR2L8, RP11-459A10.1, ZNF827, MT-ND4L, YTHDF3, RP11-83J16.3, RP11-218F4.2, PMM2, DKC1, RP5-998G20.1, MT1B, AC016142.1, AC104981.1, AL133335.1, RP11-352E6.2,
CTNNB1, AC079776.4, TMPPE, AC079809.2, RP11-829H16.2, URB2, RP11-212F11.1, TGIF2P1, MTND3P2, WNK1, TMF1, RP11-302F12.4, CAPRIN1, GCFC2, MBNL1, RP11-718B12.5, ZKSCAN8, MKRN1, WDR26, DLK2, GNA13, RP9, PATL1, NCKAP1, PRKCI,
MCM3AP, TFG, TAOK1, RP11-313E19.1, KLHDC2, RP11-644F5.17, CDC73, SLC10A5, NPM1P13, KDM8, CYCSP30, OR2F2, RP11-804M7.2, AC013262.1, FEM1B, PPP4R3A, WAC, FBXO30, LETM2, GSK3B, MTRNR2L1, SLC38A1, IARS2, MTND5P14, TRIM23,
ZNF384, UNC93B1, HDAC11, ANKRD20A18P, RPL36AP10, RPL7AP8, YOD1, EIF2A, RAB6A, FAM3C, GOLPH3, RP11-1113L8.6, ATP11B, CUL3, NDUFB4P4, ELF5, MTRNR2L10, FRS2, MRTFB, ADD3, RAPH1, RP11-444J21.2, PANK3, SNRPCP1, SLC35A5,
PIN4P1, RP11-359M6.2, PANK4, PIKFYVE, C12orf71, DOCK10, EFCAB13, AC087650.1, NFAT5, C5orf47, RP11-7F17.1, MTRNR2L6, ARL2BPP1, PAQR3, DNAJC10, ZWINT, WDFY3, RPS20P14, C3orf49, RNF169, RPL32P31, NR2C2, BRD2, ZNF593, FIP1L1,
SLC25A13, SMG1, ACAP2, NDST2, APPBP2, SRBD1, TENT2, KLHL15, MAL, ZNF436, NUDT4, ZBTB39, AP1G1, AFF4, TLK2, PLCXD3, EXOSC3P2, SPOPL, GPR179, MTRNR2L5, PIK3C2A, KDM1B, MT-ND3, TJP1, VDAC1P13,
FAM91A1, ANKRD50, DNAH14, RFX7, SNX18P9, ZNF678, DPP8, RP11-710E1.1, EP300, FNDC3B, MCL1, RLIM, HUWE1, ZDHHC23, TTC5, ZNF507, BDP1, TEKT5, ICE1, UBR4, FEM1C, CBL, USP9X, DDX18, TUT1,
TEAD1, MEX3C, RALGAPA1, BTG3, ZNF770, DUXAP4, RP11-488L18.3, TNKS2, OR4N2, PBRM1, ARPP19, CDK12, RP11-334A14.2, RP11-296I10.5, PARP8, LARP4, ZNF460, VCPIP1, ADO, UBR1, CRKL, LRP6, TNKS, RP11-93I21.2, MTMR10
